Organism: Danio rerio
Source: Alliance of Genome Resources disease annotations
Evidence codes: IEA electronic annotation

Associated genes (1):
- axin1 (axin 1): implicated via orthology, IEA based on AXIN1 (Hsa)

Further genes annotated to more specific terms (2):
sost tmem53

Disease: craniodiaphyseal dysplasia
An osteosclerosis that results in increased calcium concentration located in skull which decreases the size of cranium foramina and cervical spinal canal.
Identifier: DOID:0080032
Parent terms: is a osteosclerosis; is a Craniofacial Abnormalities
Child terms with annotated genes: autosomal dominant craniodiaphyseal dysplasia (1); craniotubular dysplasia Ikegawa type (1)
